Gene set: Russell-Silver syndrome
Species: Homo sapiens
Database: Enrichr library Rare Diseases GeneRIF Gene Lists
Set type: genes associated with a disease
Resource: https://www.ncbi.nlm.nih.gov/gene/about-generif

Genes (38):
CCDC8, CDKN1C, CPA4, CSH1, CTCFL, CUL7, DLK1, ERVW-1, FGFR3, FOXP2, GH1, GRB10, GRB2, GRB7, H19, H19-ICR, HMGA2, IGF1, IGF2, IGF2BP3, IGF2R, KCNQ1, KCNQ1OT1, KLF14, MBD3,
MEG3, MEST, MESTIT1, NLRP5, NSD1, OBSL1, PEG10, PLAGL1, SGCE, SMCHD1, TRIM37, ZBTB33, ZFP57
